Phenotype: Thyroid follicular hyperplasia
Species: Homo sapiens
Database: Human Phenotype Ontology gene annotations
Identifier: HP:0008225
Parent terms: is a Thyroid hyperplasia

Genes with this phenotype in their diseases (1):
- PRKAR1A (protein kinase cAMP-dependent type I regulatory subunit alpha): Carney complex, type 1 (OMIM:160980)
